Organism: Homo sapiens
Source: ChEA3, ARCHS4 co-expression library
Content: the 300 genes whose expression follows the factor's most closely across public RNA-seq samples

Co-expressed genes (300):
AMOT, RPS2P46, CDC25A, ZNF768, ZNF703, CSNK1E, HOXD13, DHFR, EXO1, SCML1, PTPRU, PRRC2A, PARP1, ZNF503, HOXD10, CDT1, SRCAP, TOMM20, TICRR, ASNS, IRS4, ATF4, HOXB9, SMC1A, SERBP1,
DDX17, KDM5C, NUP205, MAZ, DDX11, MDC1, PRRC2B, BCOR, IQGAP3, RNF40, PHGDH, DEPDC1, YARS1, NUCKS1, LOC102724560, SPEN, HCFC1, DFFA, PAXBP1, AFDN, WDR26, FANCA, IGF2BP1, INCENP, SDE2,
POLE, PRC1, NUP133, NEMP1, AEN, RPS2, FOXC1, CCDC117, EEF1G, HOXC4, PYGL, EEF2, MT-ND5, CUL4B, FANCI, NCAPG2, KHDRBS1, PLCXD1, FBRS, PRKAR2A, MTA1, SRSF4, BCORL1, ARF1, KHDC4,
PHF8, H1-0, GATAD2B, FAM199X, SETD1A, SETD5, PHF6, SMG5, FOXRED2, HAUS6, LMNB2, ZNF664, MCM4, SP1, NCAPD3, SMC4, ALKBH5, HASPIN, ADAMTS13, TAOK2, RPRD1A, CDK16, CBS, VHL, NONO,
RPL29, DTL, POLD1, RRP1B, TBC1D10B, PKN3, UBA1, PHF10, CHTF18, HLTF, NID1, ACAD11, PRKDC, CDC7, ZNF24, BRD2, PIP5K1A, HDAC1, MCM8, PRPF8, HEY1, USP1, IARS1, ZRANB2, NUP188,
DESI2, NCAPD2, PLS3, RBM15, HUWE1, SSRP1, MCM10, ALDH1L2, PRR14, POLR2A, RPSA, GTF3C4, EIF4B, LRCH2, GTPBP1, HNRNPU, FAM168B, GLO1, FEM1B, AARS1, POU4F1, CHAF1A, DIS3, MIB1, RBM26,
CRKL, PRKAA2, U2SURP, SUGP2, GART, RPL7L1, KHSRP, GTF3C1, SRSF1, NSD2, MTHFD2, FLT4, HELLS, USP9X, NEK9, EXOC8, HNRNPUL1, HOXD11, CELF1, HIC2, KIF18B, CNOT1, ST13, NSD1, GOLGA2P7,
RPL39, ARHGAP19, NEK4, HOXD9, TONSL, ZC3H11A, HES4, LBR, KIF7, CREBZF, PTAR1, TRIM11, CHERP, RAD54L, MAGT1, CNOT6, CKAP2, IPO9, ATXN2L, SON, CCT4, HOXA10, YWHAE, RLIM, BRCA1,
NUP43, MORF4L2, H1-10, MYSM1, IMPDH2, HOXC11, EPB41L2, PSAT1, NHLRC2, PANK3, MTR, RPL4, KIF11, EMD, FAM53C, ZBTB10, TCOF1, POM121, TCF19, RPS4X, TPR, HOXB6, MTA2, ANKS6, HOXA5,
SLITRK5, CKAP5, POU2F1, TASOR, FBXL19, ESPL1, RAD51AP2, DHX30, SLC7A1, LMNB1, CNTROB, ISL2, RPL5, SF3B3, GINS1, NLGN2, UBE3C, SF3A1, PRPS1, PKMYT1, SFXN1, TAF5L, SRRT, ACVR2B, HNRNPA1,
NEURL4, RBBP7, ENTREP3, SNRNP48, FAM229A, MCM3, IPO5, RCC1, SESN2, SPATA22, MASTL, PIDD1, EPRS1, IREB2, DAZAP1, IARS2, RECQL4, DZIP1, DDX12P, SMARCC1, WDR27, CDCA5, DARS2, PABPC4L, DIAPH3,
SBF1, MCM6, CABIN1, DONSON, PABPN1, RPS2P5, TCP1, ARIH2, NCAPG, EIF3CL, DDX39B, HOXA11, TRRAP, SF1, AK2, CDC45, MYBL2, SPO11, PCNT, EIF3D, XRCC3, RBM33, NR2C2, MRFAP1, USP24

Transcription factor: PRDM9 (PR/SET domain 9)
